# cullin-RING ubiquitin ligase complex

Organism: Mus musculus
Source: Gene Ontology annotations
Aspect: cellular component
Evidence codes: IBA biological aspect of ancestor; IDA direct assay; IEA electronic annotation; ISO sequence orthology; ISS sequence or structural similarity; TAS traceable author statement

Any ubiquitin ligase complex in which the catalytic core consists of a member of the cullin family and a RING domain protein; the core is associated with one or more additional proteins that confer substrate specificity.

Genes annotated directly (8):
- Asb17 (ankyrin repeat and SOCS box-containing 17): part of, TAS PMID:35070814
- Zswim8 (zinc finger SWIM-type containing 8): part of, IDA PMID:24012004
- Cand1 (cullin associated and neddylation disassociated 1): part of, ISO; ISS; IEA
- Det1 (DET1 partner of COP1 E3 ubiquitin ligase): part of, IBA
- Cul9 (cullin 9): part of, IEA; ISS; ISO
- Glmn (glomulin, FKBP associated protein): part of, ISO; IBA; IEA
- Cul1 (cullin 1): part of, IEA; ISO
- Rbx1 (ring-box 1): part of, ISO; IBA; IEA

Genes annotated directly: part of, IEA (7):
- Anapc11 (anaphase promoting complex subunit 11)
- Cul2 (cullin 2)
- Cul3 (cullin 3)
- Cul4a (cullin 4A)
- Cul4b (cullin 4B)
- Cul5 (cullin 5)
- Cul7 (cullin 7)

Further genes annotated to more specific terms (262):
Ccin, Pramel18, Pramel24, Spsb3, Kbtbd13, Fbxl19, Dcaf5, Zer1, Pramel45, Anapc15, Cdc26, Ambra1, Kbtbd12, Pramel11, Klhdc3, Fbxl9, Rnf7l, Pramel20, Pramel46, Fbxo32, Commd1, Klhl38, Pramel12, Spop, Dmac2,
Fbxo2, Kctd5, Ivns1abp, Rnf7, Spsb1, Ube2s, Fbh1, Asb4, Pramel51, Klhl2, Pramel1, Pramel7, Fbxl16, Zyg11a, Oog1, Btrc, Pramel33, Pramel25, Pramel21, Siah1a, Tmem183a, Klhl7, Dcaf12l2, Lrrc41, Klhl8,
Klhl32, Pramel31, Dcaf13, Fem1al, Anapc1, Zswim4, Klhl21, Anapc5, Fbxo24, Gan, Ddb1, Klhl30, Dcaf6, Trim63, Cacybp, Elob, Dcaf12l1, Fbxo25, Klhl40, Fbxo44, Katna1, Socs7, Fbxo3, Fbxo22, Fbxo4,
Elobl, Dcaf8, Klhl13, Fbxl7, Fbxw11, Cdc23, Pramel43, Tdpoz8, Asb14, Klhl1, Fbxw8, Pcmtd1, Klhl17, Fbxl20, Pramel19, Pramel5, Skp1, Fbxo11, Cdc20b, Spsb2, Fbxo45, Fbxw4, Fbxo48, Fem1c, Kbtbd8,
Cdc16, Pef1, Klhl10, Fbxo39, Fbxl17, Klhl18, Pramel47, Fbxo15, Kctd17, Fbxl2, Dcaf4, Pramel35, Aurkaip1, Klhl26, Fbxl13, Asb7, Asb16, Klhl36, Fbxo9, Rab40b, Klhl11, Enc1, Pramel16, Cks1b, Asb18,
Dcaf15, Keap1, Oog3, Klhl15, Pramel15, Fem1a, Tdpoz1, Klhl29, Ipp, Fzr1, Spopfm3, Klhl3, Lrrc58, Fbxl6, Anapc4, Anapc13, Fbxl5, Wdtc1, Rab40c, Pdcd6, Kctd2, Klhl24, Amn1, Pramel23, Pramel40,
Fbxo42, Fbxo46, Depdc5, Fbxw5, Socs2, Cdkn1b, Pramel30, Fbxo17, Klhl6, Eloc, Klhdc2, Pramel42, Klhl35, Pramel44, Arih2, Fbxo7, Zswim6, Pramel13, Dcaf8l, Kbtbd3, Crbn, Dcaf7, Wdr77, Fbxl15, Fbxo6,
Fbxo27, Fbxl3, Klhl42, Cop1, Tnfaip1, Cdc20, Dda1, Fbxl22, Pramel38, Pramel22, Fbxo31, Spsb4, Pramel29, Spopfm2, Ercc8, Ube2c, Fbxl14, Klhl9, Anapc7, Klhl20, Appbp2, Dcaf1, Dcaf10, Asb2, Klhl22,
Lrrc75a, Spopl, Klhl23, Dtl, Anapc10, Zyg11b, Dcaf11, Trim21, Pramel28, Pramel32, Anapc16, Asb9, Fbxl12, Dcaf17, Usp47, Kbtbd7, Kctd10, Klhl28, Klhl12, Pramel14, Pramel41, Trpc4ap, Pramel26, Fbxw7, Cdc27,
Fbxl4, Fbxl21, Anapc2, Nccrp1, Vhl, Klhdc1, Klhl25, Asb11, Kbtbd2, Kctd13, Tdpoz5, Armc5, Dcaf12, Pramel53, Kdm2b, Ccnf, Rhobtb2, Skp2, Tdpoz4, Fbxl8, Kbtbd6, Pnkp, Klhl41, Klhl4, Tdpoz3,
Cks2, Klhdc10, Ddb2, Tdpoz2, Oog2, Ankrd9, Fem1b, Arih1, Lztr1, Lrr1, Mad2l2, Zswim5

Identifier: GO:0031461
Synonyms: CRL complex; cullin complex
Parent terms: is a ubiquitin ligase complex
Child terms with annotated genes: anaphase-promoting complex (22); SCF ubiquitin ligase complex (70); Cul2-RING ubiquitin ligase complex (66); Cul3-RING ubiquitin ligase complex (75); Cul5-RING ubiquitin ligase complex (26); Cul7-RING ubiquitin ligase complex (4); Cul4-RING E3 ubiquitin ligase complex (35)
